# hsa00604 Glycosphingolipid biosynthesis ganglio series

Organism: Homo sapiens
Source: miEAA, miRWalk Pathways mature

microRNAs (16):
hsa-miR-186-5p, hsa-miR-335-5p, hsa-miR-760, hsa-miR-484, hsa-let-7f-5p, hsa-miR-148b-3p, hsa-miR-324-3p, hsa-let-7b-5p, hsa-miR-26b-5p, hsa-miR-125b-5p, hsa-miR-30a-5p, hsa-miR-615-3p, hsa-miR-122-5p, hsa-miR-204-5p, hsa-miR-155-5p, hsa-miR-7-5p
